# PMC10520679__F3

Organism: Homo sapiens
Source: Harmonizome dataset PFOCR Pathway Figure Associations 2024
Set type: pathway
Association: protein-pathway associations extracted from figures in published literature
Measurement: association by literature curation

An illustration demonstrates the involvement of ncRNAs and oncogenic signaling pathways in CRC metastasis (Pathway Figure Optical Character Recognition, )

Genes (9):
- PDCD4 (programmed cell death 4)
- CDH1 (cadherin 1)
- FUT4 (fucosyltransferase 4)
- ANXA2 (annexin A2)
- MTOR (mechanistic target of rapamycin kinase)
- PTEN (phosphatase and tensin homolog)
- RHOA (ras homolog family member A)
- RASA1 (RAS p21 protein activator 1)
- YAP1 (Yes1 associated transcriptional regulator)

Study: PMC10520679
Link: https://pfocr.wikipathways.org/figures/PMC10520679__F3.html
